GO term: protein binding (part 9 of 22)
Species: Mus musculus
Database: Gene Ontology annotations
Description: Binding to a protein.
Identifier: GO:0005515
Synonyms: protein amino acid binding
Parent terms: is a binding
Child terms with annotated genes: SNARE binding (113); opsonin binding (22); complement binding (26); farnesylated protein binding (1); G-protein alpha-subunit binding (43); fibronectin binding (40); p53 binding (76); opsin binding (5); dystroglycan binding (14); signaling receptor binding (1476); calmodulin binding (125); lamin binding (18); profilin binding (12); beta-catenin binding (115); cytoskeletal protein binding (1001); transcription factor binding (654); Wnt-protein binding (30); growth factor binding (144); enzyme binding (2388); protein domain specific binding (804); cytokine binding (146); clathrin binding (51); cyclin binding (35); hemoglobin binding (10); GTP-dependent protein binding (27); beta-2-microglobulin binding (26); kininogen binding (4); heat shock protein binding (155); translation initiation factor binding (38); G-protein beta-subunit binding (26); G-protein gamma-subunit binding (3); haptoglobin binding (4); ubiquitin-like protein binding (115); copper-dependent protein binding (3); GTPase activating protein binding (21); apolipoprotein binding (18); very-low-density lipoprotein particle binding (5); inhibin binding (5); nodal binding (5); co-receptor binding (12); histone binding (163); identical protein binding (2563); X11-like protein binding (1); ATP-dependent protein binding (12); laminin binding (32); proteoglycan binding (53); angiostatin binding (4); phosphatidylinositol 3-kinase binding (43); insulin binding (5); insulin receptor substrate binding (15); transmembrane transporter binding (179); S100 protein binding (14); bone sialoprotein binding (1); alpha-catenin binding (12); gamma-catenin binding (14); dynein light chain binding (12); dynein heavy chain binding (15); dynein intermediate chain binding (40); TRAIL binding (3); SMAD binding (87)
Aspect: molecular function
Further genes annotated only to more specific terms: 3836
Evidence codes: IDA direct assay; IGI genetic interaction; IMP mutant phenotype; IPI physical interaction; ISS sequence or structural similarity

Genes annotated directly, continued:
- Hdac11: enables, IPI with Gsc (has input Gsc) PMID:17568773
- Hdac2: enables, IPI with Dnmt1 (has input Dnmt1) PMID:10888872; IPI with UniProtKB:Q05195 PMID:11101889; IPI with Hdac1 (has input Hdac1) PMID:11836251; IPI with Hdac2 (has input Hdac2) PMID:11836251; 26 more
- Hdac3: enables, IPI with Hr (has input Hr) PMID:11641275; IPI with Smyd1 (has input Smyd1) PMID:11923873; IPI with Cbfa2t2 (has input Cbfa2t2) PMID:16227606; IPI with Runx1t1 (has input Runx1t1) PMID:16227606; 12 more
- Hdac4: enables, IPI with Cmtm2a (has input Cmtm2a) PMID:14576337; IPI with Runx2 (has input Runx2) PMID:15537544; IPI with Runx2 PMID:15537544; IPI with Myocd PMID:15601857; 11 more
- Hdac5: enables, IPI with Ncor2 (has input Ncor2) PMID:10640276; IPI with Hr (has input Hr) PMID:11641275; IPI with Phb2 PMID:15140878; IPI with Myocd (has input Myocd) PMID:15601857; 8 more
- Hdac6: enables, IPI with Plaa (has input Plaa) PMID:11689694; IPI with Vcp (has input Vcp) PMID:11689694; IPI with Diaph3 PMID:15976449; IPI with Cyld PMID:19893491; 8 more
- Hdac7: enables, IPI with Sin3a (has input Sin3a) PMID:10640276; IPI with Ncor2 (has input Ncor2) PMID:10640276; IPI with Ywhae PMID:11585834; IPI with Ywhae PMID:15166223; 3 more
- Hdac9: enables, IPI with Ctbp1 (has input Ctbp1) PMID:11390982; IPI with Pcbp1 PMID:15102471; IPI with Smarca4 PMID:20596014; IPI with Hdac6 PMID:25873389
- Hdgf: enables, IPI with Hdgfl2 (has input Hdgfl2) PMID:22212508; IPI with Hdgfl2 PMID:22212508
- Hdgfl2: enables, IPI with Hdgf (has input Hdgf) PMID:22212508; IPI with Hdgf PMID:22212508; IPI with Dpf3 PMID:32459350; IPI with Smarca4 PMID:32459350
- Hdgfl3: enables, IPI with Hdgfl3 PMID:19237540
- Heatr5b: enables, IPI with Eef1a1 (has input Eef1a1) PMID:21689717
- Hectd1: enables, IPI with Hsp90aa1 (has input Hsp90aa1) PMID:22431752
- Heg1: enables, IPI with Ccm2 (has input Ccm2) PMID:19151727; IPI with UniProtKB:Q5U651 PMID:26780829
- Hells: enables, IPI with Dnmt3a PMID:16395332; IPI with Dnmt3b PMID:16395332; IPI with Pcgf2 PMID:17726103; IPI with Bmi1 PMID:17726103; 1 more
- Helt: enables, IPI with Hey2 (has input Hey2) PMID:14764602
- Helz: enables, IPI with Smyd2 PMID:20305823
- Hemk2 (HemK methyltransferase 2, ETF1 glutamine and histone H4 lysine): enables, IPI with Trmt112 PMID:26797129
- Hepacam: enables, IPI with Mlc1 (has input Mlc1) PMID:21419380; IPI with Clcn2 PMID:22405205
- Herc2: enables, IPI with Neurl4 (has input Neurl4) PMID:26355680
- Herpud1: enables, IPI with Ncstn (has input Ncstn) PMID:21600962
- Hes1: enables, IPI with Stat3 PMID:15156153; IPI with Jak2 PMID:15156153; IPI with UniProtKB:P20067 PMID:17681138; IPI with Id3 PMID:17681138; 4 more
- Hes5: enables, IPI with Stat3 PMID:15156153; IPI with Jak2 PMID:15156153; IPI with Heyl PMID:21259317
- Hesx1: enables, IPI with Btbd2 (has input Btbd2) PMID:17931718; IPI with Safb (has input Safb) PMID:17931718; IPI with Dnmt1 (has input Dnmt1) PMID:17931718; IPI with Zmiz1 (has input Zmiz1) PMID:17931718; 5 more
- Hexim1: enables, IPI with Srsf2 PMID:23663783; IPI with Srsf1 PMID:23663783
- Hey1: enables, IPI with Tcf3 (has input Tcf3) PMID:11076679; IPI with Tcf4 (has input Tcf4) PMID:11076679; IPI with Ccdc89 PMID:14648848; IPI with UniProtKB:P43694 PMID:16199874; 5 more
- Hey2: enables, IPI with Tcf3 (has input Tcf3) PMID:11076679; IPI with Tcf4 (has input Tcf4) PMID:11076679; IPI with UniProtKB:Q04666 PMID:11486045; IPI with UniProtKB:P43694 PMID:15485867; 3 more
- Heyl: enables, IPI with UniProtKB:P43694 PMID:16199874; IPI with UniProtKB:Q92908 PMID:16199874; IPI with Hes1 PMID:21259317; IPI with Hes5 PMID:21259317; 3 more
- Hgf: enables, IPI with UniProtKB:P08581 PMID:17804794
- Hgs: enables, IPI with UniProtKB:Q99816 PMID:12802020; IPI with UniProtKB:Q99816 PMID:12900395; IPI with UniProtKB:Q9UMX0 PMID:16159959; IPI with UniProtKB:Q92783-1 PMID:19278655; 2 more
- Hhatl: enables, IPI with Shh PMID:18081866
- Hhex: enables, IPI with Sox13 PMID:20028982
- Hhip: enables, IPI with Ihh (has input Ihh) PMID:10050855; IPI with Dhh (has input Dhh) PMID:10050855; IPI with Shh (has input Shh) PMID:10050855
- Hhipl1: enables, IPI with Shh PMID:31163988
- Hic1: enables, IPI with Sirt1 (occurs in nucleus) PMID:16269335; IPI with Tcf7l2 PMID:16724116
- Hif1a: enables, IPI with Arnt PMID:10873592; IPI with UniProtKB:P40337 PMID:11292862; IPI with Commd1 (has input Commd1) PMID:17371845; IPI with Arnt (occurs in islets of Langerhans; has input Arnt) PMID:20440072; 11 more
- Hif1an: enables, IPI with Anks3 PMID:25671767
- Hif3a: enables, IPI with Bcl2l2 PMID:21546903; IPI with Mcl1 PMID:21546903; IPI with Epas1 PMID:21546903; IPI with Hif1a PMID:21546903; 1 more
- Hint1: enables, IPI with Calm1 PMID:31088288; IPI with Sumo2 PMID:31088288; IPI with Sumo1 PMID:31088288; IPI with Rgs17 PMID:31088288; 1 more
- Hint3: enables, IPI with Calm1 PMID:31088288
- Hip1 (huntingtin interacting protein 1): enables, IPI with Gria1 PMID:12839988; IPI with Grin2a PMID:17329427; IPI with Grin2b PMID:17329427
- Hip1r: enables, IPI with UniProtKB:Q96B97 PMID:15090612; IPI with Cttn (part of negative regulation of actin filament polymerization) PMID:17318189; IPI with Cttn PMID:17318189; IPI with UniProtKB:G3V6K6 PMID:30574069
- Hipk1: enables, IPI with Hipk3 PMID:11034606; IPI with Daxx PMID:12529400; IPI with UniProtKB:Q9UER7 PMID:12529400; IPI with Mdm2 (has input Mdm2) PMID:22173032; 2 more
- Hipk2: enables, IPI with Nlk PMID:15082531; IPI with Myb PMID:15082531; IPI with Pou4f1 (has input Pou4f1) PMID:15492043; IPI with Axin1 (has input Axin1) PMID:15526030; 7 more
- Hipk3: enables, IPI with Hipk1 PMID:11034606; IPI with Fas PMID:11034606
- Hira: enables, IPI with Nfu1 (has input Nfu1) PMID:11342215
- Hivep1: enables, IPI with Mapk1 PMID:15102471
- Hk1: enables, IPI with Pfkm (occurs in sperm; has input Pfkm) PMID:19889946; IPI with Rabl2 (occurs in testis; has input Rabl2) PMID:23055941
- Hm629797: enables, IPI with PR:Q61656 (has input PR:Q61656) PMID:22665494
- Hmbox1 (homeobox containing 1): enables, IPI with Xrcc6 PMID:23685356; IPI with Xrcc5 PMID:23685356; IPI with UniProtKB:Q5SU73 (part of telomerase activity; part of telomere maintenance via telomerase) PMID:23685356; IPI with Nop10 (part of telomerase activity; part of telomere maintenance via telomerase) PMID:23685356; 3 more
- Hmg20a (high mobility group 20A): enables, IPI with Dtnb PMID:20530487; IPI with UniProtKB:P11532-7 PMID:20530487; IPI with Hmg20b (has input Hmg20b) PMID:22570500
- Hmg20b: enables, IPI with Traf1 PMID:15102471; IPI with Dtnb PMID:20530487; IPI with UniProtKB:P11532-7 PMID:20530487; IPI with Hmg20a (has input Hmg20a) PMID:22570500
- Hmga1: enables, IPI with Stip1 (occurs in nucleus) PMID:16870469; IPI with Foxo1 PMID:29867121
- Hmga2: enables, IPI with Nek2 (has input Nek2) PMID:14668482; IPI with UniProtKB:P06400 PMID:16766265
- Hmgb1: enables, IPI with UniProtKB:Q01860 PMID:11099378; IPI with Cd24a PMID:19264983; IPI with Becn1 PMID:20819940; IPI with Havcr2 (occurs in endosome) PMID:22842346
- Hmgb2 (high mobility group box 2): enables, IPI with Lef1 PMID:19805379
- Hmgn1: enables, IPI with PR:P11103 (has input PR:P11103) PMID:22736760
- Hmox1: enables, IPI with Flvcr2 PMID:32973183
- Hnf1a: enables, IPI with Slc5a2 PMID:11269503; IPI with Pcbd1 (has input Pcbd1) PMID:15182178; IPI with Pcbd2 (has input Pcbd2) PMID:15182178; IPI with Hnf1b (has input Hnf1b) PMID:1673925; 5 more
- Hnf1b (HNF1 homeobox B): enables, IPI with Hdac1 (has input Hdac1) PMID:15509593; IPI with PR:P45481 (has input PR:P45481) PMID:15509593; IPI with Kat2b (has input Kat2b) PMID:15509593; IPI with PR:P45481 (has input PR:P45481) PMID:15647252; 5 more
- Hnf4a: enables, IPI with Srebf1 (has input Srebf1) PMID:17636037; IPI with Per2 PMID:20159955; IPI with Cry1 PMID:28751364; IPI with Cry2 PMID:28751364
- Hnrnpa2b1: enables, IPI with Cep112 PMID:39349455
- Hnrnpab: enables, IPI with Trim28 PMID:17273560
- Hnrnpd: enables, IPI with Ldha PMID:12107167
- Hnrnph1: enables, IPI with Ddx17 PMID:24910439; IPI with UniProtKB:Q61656 PMID:24910439
- Hnrnpk (heterogeneous nuclear ribonucleoprotein K): enables, IPI with Brdt PMID:22570411; IPI with Fyn (has input Fyn) PMID:9185665
- Hnrnpl: enables, IPI with Pcbp2 (has input Pcbp2) PMID:8871564
- Hnrnpu (heterogeneous nuclear ribonucleoprotein U): enables, IPI with Rara (has input Rara) PMID:18495661; IPI with Cry1 PMID:19129230; IPI with Smarca4 (occurs in nucleus) PMID:22162999; IPI with Zbtb7b PMID:28784777
- Hnrnpul2: enables, IPI with Mlf1 PMID:17008314
- Homer1: enables, IPI with Grm5 (has input Grm5) PMID:12176012; IPI with Plcb4 (has input Plcb4) PMID:15579147; IPI with Itpr1 (has input Itpr1) PMID:15579147; IPI with Grm1 (has input Grm1) PMID:15579147; 7 more
- Homer2: enables, IPI with Grm1 (has input Grm1) PMID:10493740; IPI with Grm1 (has input Grm1) PMID:9808458
- Homer3: enables, IPI with Pax6 (has input Pax6) PMID:16098226; IPI with UniProtKB:Q14517 PMID:16979624; IPI with Nfatc2 PMID:18218901; IPI with Grm1 (has input Grm1) PMID:18480293
- Homez: enables, IPI with UniProtKB:Q9UHL9 PMID:26275350
- Hook1: enables, IPI with Vps18 (has input Vps18) PMID:14668490; IPI with Ank3 (occurs in cerebellum; has input Ank3) PMID:15823567; IPI with Rimbp3 (occurs in spermatid) PMID:19091768; IPI with Ccdc181 PMID:28283191; 1 more
- Hook2: enables, IPI with Lrguk PMID:25781171
- Hook3: enables, IPI with Pcm1 (occurs in extraembryonic component; has input Pcm1) PMID:20152126; IPI with Pcm1 PMID:20152126
- Hopx: enables, IPI with UniProtKB:P11831 PMID:12297046; IPI with Hdac2 (has input Hdac2) PMID:12975471; IPI with Smad4 PMID:26113728
- Hormad1: enables, IPI with Hormad2 PMID:22549958; IPI with Iho1 PMID:27723721
- Hormad2: enables, IPI with Hormad1 PMID:22549958
- Hotair: enables, IPI with Ezh2 (has input Ezh2) PMID:21123648; IPI with Kdm1a PMID:27618650
- Hoxa1: enables, IPI with UniProtKB:O15162 (occurs in nucleus) PMID:23088713; IPI with UniProtKB:O15294 (occurs in nucleus; occurs in cytoplasm) PMID:23088713; IPI with UniProtKB:O43609 (occurs in nucleus; occurs in cytoplasm; occurs in vesicle) PMID:23088713; IPI with UniProtKB:O60711 (occurs in cytoplasm; occurs in vesicle) PMID:23088713; 41 more
- Hoxa11: enables, IPI with Gmnn PMID:14973489; IPI with Six2 PMID:22902740
- Hoxa13: enables, IPI with Meis1 (has input Meis1) PMID:15617687; IPI with Meis1 PMID:15617687; IPI with Smad5 PMID:16087734
- Hoxa5: enables, IPI with UniProtKB:Q15327 PMID:20599664
- Hoxa9: enables, IPI with PR:P45481 (has input PR:P45481) PMID:15161102; IPI with Pbx1 PMID:20211142; IPI with Pbx1 PMID:22745600; IPI with Ehmt2 PMID:24532712; 1 more
- Hoxb13: enables, IPI with Meis1 (has input Meis1) PMID:9343407
- Hoxb5: enables, IPI with Pbx3 PMID:20211142
- Hoxb6: enables, IPI with Pbx1 PMID:20211142; IPI with Pbx1 PMID:22745600
- Hoxb8: enables, IPI with Pbx1 PMID:20211142; IPI with Pbx1 PMID:22745600
- Hoxd10: enables, IPI with Gmnn PMID:14973489; IPI with Tbx1 (occurs in nucleus) PMID:22842189
- Hoxd12: enables, IPI with Meis1 (has input Meis1) PMID:9343407
- Hpca: enables, IPI with Cyb5r4 (has input Cyb5r4) PMID:14739275; IPI with Kcnma1 PMID:19423573
- Hpcal1: enables, IPI with Cyb5r4 (has input Cyb5r4) PMID:14739275; IPI with Ruvbl1 PMID:36438486
- Hpd: enables, IPI with Ttc36 (occurs in hepatocyte; has input Ttc36) PMID:31537781; IPI with Stk33 (occurs in hepatocyte; has input Stk33) PMID:31537781
- Hps5: enables, IPI with Hps6 (has input Hps6) PMID:12548288
- Hps6: enables, IPI with Hps5 (has input Hps5) PMID:12548288; IPI with Dctn1 PMID:25189619
- Hr: enables, IPI with Hdac1 (has input Hdac1) PMID:11641275; IPI with Hdac3 (has input Hdac3) PMID:11641275; IPI with Thra (has input Thra) PMID:11641275; IPI with PR:Q9Z2V6 (has input PR:Q9Z2V6) PMID:11641275
- Hras: enables, IPI with Rgl3 (has input Rgl3) PMID:10869344; IPI with Rabgef1 (has input Rabgef1) PMID:15235600; IPI with Raf1 (has input Raf1) PMID:16954213; IPI with Rassf1 (has input Rassf1) PMID:18596699; 4 more
- Hrc: enables, IPI with Atp2a2 (occurs in cardiac muscle cell; occurs in sarcoplasmic reticulum) PMID:17526652
- Hrg: enables, IPI with Thbs2 PMID:15748999
- Hs1bp3: enables, IPI with Hcls1 (has input Hcls1) PMID:10590261
- Hsd17b4: enables, IPI with UniProtKB:P42858 PMID:32814053
- Hsf2bp: enables, IPI with UniProtKB:O35914 PMID:23707421; IPI with Brca2 PMID:30760716; IPI with Brca2, Rad51 PMID:30760716; IPI with Brca2 PMID:31242413; 4 more
- Hsp90aa1 (heat shock protein 90, alpha (cytosolic), class A member 1): enables, IPI with UniProtKB:P29474 PMID:12855682; IPI with UniProtKB:P35228 PMID:12855682; IPI with Nr1i3 (has input Nr1i3) PMID:12885400; IPI with Nr3c1 (has input Nr3c1) PMID:12885400; 10 more
- Hsp90ab1: enables, IPI with Nr3c1 PMID:11751894; IPI with PR:Q8VII8 (has input PR:Q8VII8) PMID:11809749; IPI with Bcl2 (has input Bcl2) PMID:17475835; IPI with Cdk5r1 (occurs in brain) PMID:17517623; 5 more
- Hsp90b1: enables, IPI with Mzb1 PMID:21093319; IPI with Rabl2 (occurs in testis; has input Rabl2) PMID:23055941
- Hspa12a: enables, IPI with Pkm PMID:30455376
- Hspa12b: enables, IPI with Akap12 PMID:16825593
- Hspa1a: enables, IPI with Dnaaf2 PMID:19052621; IPI with Scarb2 PMID:27789271; IPI with Gba1 PMID:27789271; IPI with UniProtKB:P28799 PMID:27789271
- Hspa1b: enables, IPI with Dnaja3 (has input Dnaja3) PMID:11116152; IPI with Bag4 (has input Bag4) PMID:11527400; IPI with Bag3 (has input Bag3) PMID:11527400; IPI with Dnajb11 (has input Dnajb11) PMID:11584023; 2 more
- Hspa2: enables, IPI with Dnajb3 (has input Dnajb3) PMID:11466217; IPI with Catsper1 (has input Catsper1) PMID:17478420; IPI with Bag6 PMID:18678708; IPI with Mov10l1 PMID:20547853; 4 more
- Hspa4: enables, IPI with Rabl2 (occurs in testis; has input Rabl2) PMID:23055941
- Hspa4l: enables, IPI with Rabl2 (occurs in testis; has input Rabl2) PMID:23055941; IPI with Rtn4 PMID:23909438; IPI with UniProtKB:Q9JK11-1 PMID:23909438
- Hspa5: enables, IPI with Dnajb9 PMID:11836248; IPI with Dnajc1 (has input Dnajc1) PMID:12065409; IPI with Fkbp7 (has input Fkbp7) PMID:14960307; IPI with UniProtKB:O35451 PMID:16595634; 13 more
- Hspa8: enables, IPI with Ccnd1 (has input Ccnd1) PMID:12588994; IPI with Cdk4 (has input Cdk4) PMID:12588994; IPI with Cdkn1a (has input Cdkn1a) PMID:12588994; IPI with Lalba (has input Lalba) PMID:14644449; 10 more
- Hspa9: enables, IPI with Trp53 (has input Trp53) PMID:11900485; IPI with Dnaja3 (has input Dnaja3) PMID:14993262
- Hspb8: enables, IPI with Bag3 (has input Bag3) PMID:11591653; IPI with Bag3 (has input Bag3) PMID:20060297
- Hspg2: enables, IPI with Nid2 (has input Nid2) PMID:12243745; IPI with Vwa1 (has input Vwa1) PMID:16407285; IPI with UniProtKB:P14543 PMID:22952693; IPI with Svep1 PMID:36792666
- Hsph1: enables, IPI with Lalba (has input Lalba) PMID:14644449; IPI with UniProtKB:Q13287 PMID:25088258
- Htr2c: enables, IPI with UniProtKB:O88910 (negatively regulates desensitization of G protein-coupled receptor signaling pathway) PMID:16914526
- Htr4: enables, IPI with UniProtKB:P12931 PMID:19661922; IPI with UniProtKB:P34947 PMID:19661922
- Htr6: enables, IPI with Mtor PMID:23027611; IPI with Cdk5 PMID:25078650
- Htra1: enables, IPI with Bmp4 (has input Bmp4) PMID:14973287; IPI with Gdf5 (has input Gdf5) PMID:14973287
- Htra2: enables, IPI with UniProtKB:P98170 PMID:11604410; IPI with Xiap PMID:11604410; IPI with Hax1 PMID:18288109; IPI with Mpv17l PMID:18772386; 1 more
- Htra3: enables, IPI with Tgfb1 PMID:15206957; IPI with Bmp4 PMID:15206957; IPI with Tgfb2 PMID:15206957; IPI with Gdf5 PMID:15206957
- Htt: enables, IPI with F8a PMID:11035034; IPI with Sh3glb1 (has input Sh3glb1) PMID:12456676; IPI with Dctn1 (has input Dctn1) PMID:15242649; IPI with Hap1 (has input Hap1) PMID:15242649; 14 more
- Hydin (HYDIN, axonemal central pair apparatus protein): enables, IPI with Kif9 PMID:32072696
- Hypk (huntingtin interacting protein K): enables, IPI with PR:P42859 (has input PR:P42859) PMID:25446099
- Ica1 (islet cell autoantigen 1): enables, IPI with UniProtKB:Q62083 PMID:23630453
- Ica1l: enables, IPI with PR:Q62083 (occurs in testis; has input PR:Q62083) PMID:26306493
- Icam2: enables, IPI with Rdx (has input Rdx) PMID:12068294; IPI with Rdx PMID:12554651; IPI with Rdx PMID:16615918; IPI with Ezr, Msn, Rdx PMID:9472040
- Icam5: enables, IPI with Psen1 (has input Psen1) PMID:11719200; IPI with Psen2 (has input Psen2) PMID:11719200
- Icos: enables, IPI with Icosl (has input Icosl) PMID:10657606; IPI with Icosl (has input Icosl) PMID:10760791; IPI with Pik3r1 PMID:27135603
- Icosl: enables, IPI with Icos (has input Icos) PMID:10657606; IPI with Icos (has input Icos) PMID:10760791
- Id1: enables, IPI with Tcf3 (has input Tcf3) PMID:11591653; IPI with Tcf4 (has input Tcf4) PMID:11591653; IPI with Hes1 PMID:17681138; IPI with Larp6 (has input Larp6) PMID:19096764; 4 more
- Id2: enables, IPI with Tcf3 PMID:11591653; IPI with PR:Q61037 (has input Tsc2) PMID:12200424; IPI with Olig2 (occurs in cytoplasm) PMID:15280210; IPI with Olig1 (occurs in cytoplasm) PMID:15280210; 7 more
- Id3: enables, IPI with Hes1 PMID:17681138; IPI with Larp6 (has input Larp6) PMID:19096764; IPI with Ankrd2 PMID:23824195; IPI with UniProtKB:P15923-2 PMID:8759016; 1 more
- Id4: enables, IPI with Olig2 (occurs in cytoplasm) PMID:15280210; IPI with Olig1 (occurs in cytoplasm) PMID:15280210; IPI with Larp6 (has input Larp6) PMID:19096764
- Ido1: enables, IPI with Ptpn11 PMID:21804557
- Ids (iduronate 2-sulfatase): enables, IPI with Sumf2 (has input Sumf2) PMID:15962010
- Ier3 (immediate early response 3): enables, IPI with Atp5if1 (has input Atp5if1) PMID:19096392
- Ifi204: enables, IPI with Tpr PMID:12513910; IPI with Runx2 (has input Runx2) PMID:15557274
- Ifih1: enables, IPI with UniProtKB:E9PZQ1 PMID:21791617; IPI with UniProtKB:P11207 PMID:23328395
- Ifit1: enables, IPI with Eef1a1 PMID:19856081
- Ifit3: enables, IPI with Wnt9a (has input Wnt9a) PMID:19422823
- Ifng: enables, IPI with Kpna2 PMID:18405666
- Ift122 (intraflagellar transport 122): enables, IPI with Iftap PMID:30476139
- Ift172: enables, IPI with Ift88 PMID:11062270; IPI with Eef1a1 (has input Eef1a1) PMID:21689717; IPI with Rabl2 (occurs in spermatid; occurs in testis; has input Rabl2) PMID:23055941
- Ift20 (intraflagellar transport 20): enables, IPI with Kif3b (has input Kif3b) PMID:12821668; IPI with Ift57 (has input Ift57) PMID:12821668; IPI with Kif3b PMID:12821668; IPI with Trip11 (has input Trip11) PMID:19112494; 14 more
- Ift25: enables, IPI with Ift27 PMID:28430876; IPI with Ift88 PMID:28576874
- Ift27: enables, IPI with Rabl2 (has input Rabl2) PMID:23055941; IPI with Ift25 PMID:28430876; IPI with Lztfl1 (occurs in cytoplasm; has input Lztfl1) PMID:34023333
- Ift38: enables, IPI with Ift38 PMID:26980730
- Ift46: enables, IPI with Ift88 (has input Ift88) PMID:17312020; IPI with Ift57 (has input Ift57) PMID:17312020; IPI with UniProtKB:Q8N136 PMID:18852297; IPI with Ift56 PMID:25340710
- Ift52: enables, IPI with UniProtKB:Q8N4P2 PMID:21602787
- Ift54: enables, IPI with Ift20 (has input Ift20) PMID:21307337; IPI with Map4 PMID:26487268
- Ift56: enables, IPI with Ift46 PMID:25340710
- Ift57: enables, IPI with Ift20 (has input Ift20) PMID:12821668; IPI with Ift46 (has input Ift46) PMID:17312020; IPI with Ift20 (has input Ift20) PMID:21307337
- Ift80: enables, IPI with Cblb PMID:35733270
- Ift81: enables, IPI with Rabl2 (occurs in spermatid; occurs in testis; has input Rabl2) PMID:23055941
- Ift88: enables, IPI with Ift172 PMID:11062270; IPI with Ift46 (has input Ift46) PMID:17312020; IPI with C2cd3 (has input C2cd3) PMID:24469809; IPI with Ift20 PMID:28576874; 4 more
- Iftap: enables, IPI with Ift122 PMID:30476139
- Igbp1: enables, IPI with UniProtKB:P67775 PMID:12963337; IPI with UniProtKB:O15344 PMID:17438131; IPI with Ppp2ca PMID:19818709
- Igbp1b: enables, IPI with Ppp2ca (has input Ppp2ca) PMID:10491115
- Igf1: enables, IPI with Igfbp5 (has input Igfbp5) PMID:14566968; IPI with Igfbp1 (has input Igfbp1) PMID:7679139; IPI with Igfbp2 (has input Igfbp2) PMID:7679139; IPI with Igfbp3 (has input Igfbp3) PMID:7679139; 1 more
- Igf1r: enables, IPI with Grb10 (has input Grb10) PMID:12771153; IPI with Gigyf1 (has input Gigyf1) PMID:12771153; IPI with Snx9 (has input Snx9) PMID:12917015
- Igf2: enables, IPI with Igfbp5 (has input Igfbp5) PMID:14566968; IPI with Myorg (has input Myorg) PMID:19706595
- Igf2bp3: enables, IPI with Pcbp2 (has input Pcbp2) PMID:8871564
- Igf2r: enables, IPI with Prl2c2 (has input Prl2c2) PMID:2963825; IPI with Sting1 PMID:37863414; ISS
- Igfals: enables, IPI with Pdcd6 (has input Pdcd6) PMID:11591653
- Igfbp4: enables, IPI with UniProtKB:O75581 PMID:18528331; IPI with Fzd8 PMID:18528331
- Igfl3: enables, IPI with Igflr1 PMID:21454693
- Igflr1: enables, IPI with Igfl3 PMID:21454693
- Ighm: enables, IPI with Iglc1 (has input Iglc1) PMID:1373499
- Iglc1: enables, IPI with PR:P01872 (has input PR:P01872) PMID:1373499
- Igll1: enables, IPI with Cdh17 (has input Cdh17) PMID:10906147; IPI with Syvn1 PMID:29907570; IPI with Vpreb1a (has input Vpreb1a) PMID:8625987
- Igsf21: enables, IPI with Nrxn2 PMID:28864826
- Igsf3: enables, IPI with Tspan7 PMID:27328461
- Igsf8 (immunoglobulin superfamily, member 8): enables, IPI with Cd81 (has input Cd81) PMID:11504738; IPI with Cd9 (has input Cd9) PMID:11504738; IPI with Cd81 (occurs in T cell; has input Cd81) PMID:11673522; IPI with Cd9 (occurs in main olfactory bulb; has input Cd9) PMID:22687584; 1 more
- Igsf9b: enables, IPI with Prickle2 PMID:32641624
- Ihh: enables, IPI with PR:Q9JJS0 (has input PR:Q9JJS0) PMID:25639508
- Iho1: enables, IPI with Rec114 PMID:27723721; IPI with Hormad1 PMID:27723721; IPI with Mei4 PMID:30569039
- Iigp1: enables, IPI with UniProtKB:A1E140 PMID:21203588
- Ikbip (IKBKB interacting protein): enables, IPI with Ikbkb, UniProtKB:Q60680 PMID:31826938
- Ikbkb: enables, IPI with Rack1 PMID:15102471; IPI with Ikbkg PMID:16306937; IPI with UniProtKB:Q60680 PMID:16498412; IPI with PR:Q60680 (occurs in keratinocyte; occurs in skin; has input PR:Q60680) PMID:17041603; 12 more
- Ikbke: enables, IPI with Traf3ip2 (part of immune response; part of gene expression; part of interleukin-17-mediated signaling pathway) PMID:21822257; IPI with Traf3ip2 PMID:21822257
- Ikbkg: enables, IPI with Eaf2 (has input Eaf2) PMID:12761297; IPI with Ikbkb PMID:16306937; IPI with Tnfrsf1a (has input Tnfrsf1a) PMID:17702576; IPI with Ikbkb PMID:18216269; 17 more
- Ikzf1: enables, IPI with Chd3 (has input Chd3) PMID:10204490; IPI with Ctbp1 (has input Ctbp1) PMID:15767674; IPI with Sumo1 (has input Sumo1) PMID:15767674; IPI with Ube2i (has input Ube2i) PMID:15767674; 12 more
- Ikzf2: enables, IPI with Ikzf2 (has input Ikzf2) PMID:9560339; IPI with Ikzf3 (has input Ikzf3) PMID:9560339; IPI with PR:Q03267-1 (has input PR:Q03267-1) PMID:9560339
- Ikzf3: enables, IPI with Chd3 PMID:10204490; IPI with Sumo1 (has input Sumo1) PMID:15767674; IPI with Ube2i (has input Ube2i) PMID:15767674; IPI with Uba2 (has input Uba2) PMID:15767674; 2 more
- Ikzf4: enables, IPI with Ctbp2 (has input Ctbp2) PMID:12444977; IPI with PR:Q03267-1 (has input PR:Q03267-1) PMID:10218586
- Il10rb: enables, IPI with Ucn2 (has input Ucn2) PMID:11416224
- Il12a: enables, IPI with Ebi3 PMID:18033300; IPI with Ebi3 PMID:20953201
- Il12b: enables, IPI with Il23a PMID:11114383
- Il12rb2: enables, IPI with Gak PMID:17937931
- Il13: enables, IPI with Il13ra2 PMID:23972995; IPI with Il13ra2 PMID:27629921
- Il13ra2: enables, IPI with Il13 PMID:23972995; IPI with Chi3l1 (occurs in cytoplasm; occurs in cell surface) PMID:23972995; IPI with Il13 PMID:27629921; IPI with UniProtKB:P16110 PMID:29427412
- Il16: enables, IPI with Itpkc PMID:15102471; IPI with Il6 (has input Il6) PMID:9637508
- Il17a: enables, IPI with Il17f PMID:18025225
- Il17f: enables, IPI with Il17a PMID:18025225
- Il17ra (interleukin 17 receptor A): enables, IPI with Traf6 (part of interleukin-17-mediated signaling pathway) PMID:19825828; IPI with Notch1 (part of protein catabolic process; part of T-helper 17 type immune response; part of interleukin-17-mediated signaling pathway) PMID:28561022; IPI with UniProtKB:P0DTC8 PMID:33723527; IPI with Traf3ip2 PMID:33723527
- Il17rb: enables, IPI with Traf3ip2 PMID:19155511
- Il17rc: enables, IPI with Traf3ip2 PMID:20554964; IPI with Cmtm4 PMID:36271145; IPI with Il17f (has input Il17f) PMID:17911633
- Il17re: enables, IPI with Traf3ip2 PMID:19155512
- Il18r1: enables, IPI with Slc12a3 PMID:26099046
- Il1r1: enables, IPI with Myd88 PMID:10854325; IPI with Irak1 (has input Irak1) PMID:15292196; IPI with Irak4 (has input Irak4) PMID:15292196; IPI with Myd88 PMID:16477040; 1 more
- Il1rap (interleukin 1 receptor accessory protein): enables, IPI with Tollip PMID:10854325; IPI with Il1rl1 PMID:17675517; IPI with Il1rl1 PMID:18003919; IPI with Ptprd PMID:25908590
- Il1rapl1: enables, IPI with Ptprd (occurs in cell surface) PMID:21940441; IPI with Ptprd PMID:25908590
- Il1rl1: enables, IPI with Il1rap PMID:17675517; IPI with Il1rap PMID:18003919; IPI with UniProtKB:Q6PCT2 PMID:22660580
- Il22: enables, IPI with Il22ra2 (has input Il22ra2) PMID:12700595
- Il22ra2: enables, IPI with Il22 (has input Il22) PMID:12700595
- Il23a: enables, IPI with UniProtKB:P29460 PMID:11114383; IPI with Il12b PMID:11114383
- Il24: enables, IPI with PR:A3QQZ3 (has input PR:A3QQZ3) PMID:18708357
- Il27: enables, IPI with Ebi3 (has input Ebi3) PMID:12121660; IPI with Il27ra (has input Il27ra) PMID:12121660
- Il27ra: enables, IPI with Ebi3 (has input Ebi3) PMID:12121660; IPI with Il27 (has input Il27) PMID:12121660; IPI with Il6st PMID:19386761
- Il2ra: enables, IPI with Ecm1 (has input Ecm1) PMID:21217760
- Il31: enables, IPI with Sparc (has input Sparc) PMID:21182835; IPI with Lgals3bp (has input Lgals3bp) PMID:21182835
- Il33 (interleukin 33): enables, IPI with UniProtKB:A0A3P7XL18 PMID:29045903
- Il4ra: enables, IPI with Socs5 PMID:12242343
- Il6: enables, IPI with Il16 (has input Il16) PMID:9637508
- Il6st: enables, IPI with Lifr (occurs in uterus; has input Lifr) PMID:16452727; IPI with Socs3 PMID:16905102; IPI with Il27ra PMID:19386761; IPI with Socs3 PMID:23454976; 1 more
- Ildr1: enables, IPI with Marveld2, Ocln (causally upstream of protein localization to tricellular tight junction; occurs in epithelial cell) PMID:23239027; IPI with Tra2b, Srsf1, UniProtKB:Q6PFR5 (has end location nucleus) PMID:28785060
- Ildr2: enables, IPI with Marveld2, Ocln PMID:23239027; IPI with Tra2b, Srsf1, UniProtKB:Q6PFR5 (has end location nucleus) PMID:28785060; IPI with P4hb, Hspa5 PMID:33863978
- Ilk: enables, IPI with UniProtKB:P48059 PMID:10574708; IPI with UniProtKB:P48059 PMID:11331308; IPI with Parva PMID:11331308; IPI with UniProtKB:Q9NVD7 PMID:11331308; 14 more
- Immt: enables, IPI with Chchd3 PMID:21081504; IPI with Armc12 PMID:33536340
- Impact: enables, IPI with Gcn1 (has input Gcn1) PMID:15937339; IPI with UniProtKB:P04650 PMID:22404850; IPI with UniProtKB:P33892 PMID:22404850
- Ina (internexin neuronal intermediate filament protein, alpha): enables, IPI with Eef1a1 (has input Eef1a1) PMID:21689717
- Inca1: enables, IPI with UniProtKB:P78396 PMID:21540187
- Inf2: enables, IPI with Diaph1 PMID:21278336; IPI with Diaph2 PMID:21278336; IPI with Diaph3 PMID:21278336
- Ing4: enables, IPI with Bcl2a1a PMID:11888890; IPI with Rarb PMID:20211142; IPI with Rarb PMID:31420607
- Ino80b: enables, IPI with Rp9 PMID:15652350
- Inpp5d: enables, IPI with Nup62 PMID:11031258; IPI with Cd300a (has input Cd300a) PMID:12874256; IPI with Fcgr2b (has input Fcgr2b) PMID:12893283; IPI with Cd300a (has input Cd300a) PMID:12893283; 3 more
- Inpp5f: enables, IPI with UniProtKB:Q01968, Rab5a PMID:25869668
- Inpp5k (inositol polyphosphate 5-phosphatase K): enables, IPI with UniProtKB:O88643 PMID:22751929
- Inppl1: enables, IPI with Shc1 (has input Shc1) PMID:14502564; IPI with Itsn1 PMID:18692052
- Insig1: enables, IPI with Srebf2 (has input Srebf2) PMID:12242332; IPI with Scap (has input Scap) PMID:12242332
- Insig2: enables, IPI with Scap (has input EMBL:AK035432) PMID:12242332
- Insm1: enables, IPI with Sorbs1 PMID:12079283
- Insr: enables, IPI with Sh2b2 (has input Sh2b2) PMID:10196204; IPI with Snx9 (has input Snx9) PMID:12917015; IPI with Socs1 (has input Socs1) PMID:15169905; IPI with Socs3 (has input Socs3) PMID:15169905; 11 more
- Insyn1 (inhibitory synaptic factor 1): enables, IPI with Gphn PMID:27609886
- Insyn2a: enables, IPI with Gphn PMID:27609886
- Intu: enables, IPI with Cplane1 (has input Cplane1) PMID:27158779
- Invs: enables, IPI with Iqcb1 PMID:21565611; IPI with Nek8 PMID:21565611; IPI with Nek8 PMID:22687244; IPI with Anks6 (has input Anks6) PMID:29395339
- Ipo11: enables, IPI with Rpl12 (has input Rpl12) PMID:11809816; IPI with Ube2e3 (has input Ube2e3) PMID:11809816
- Ipo4: enables, IPI with UniProtKB:P61247 PMID:11823430
- Ipo5: enables, IPI with Ran (has input Ran) PMID:11809816; IPI with Was PMID:15102471; IPI with Dppa3 PMID:17143267; IPI with Rabl2 (occurs in testis; has input Rabl2) PMID:23055941; 1 more
- Ipo7: enables, IPI with Rabl2 (occurs in testis; has input Rabl2) PMID:23055941; IPI with Smad2 PMID:33548622; IPI with Runx2 PMID:35922041; IPI with Klf4 PMID:35922041; 2 more
- Iqcb1: enables, IPI with UniProtKB:O89019 PMID:21565611; IPI with Atxn10 PMID:21565611; IPI with Cep290 PMID:21565611; IPI with Rpgrip1l PMID:21565611
- Iqce: enables, IPI with Evc PMID:24582806; IPI with Evc2 PMID:24582806; IPI with Efcab7 PMID:24582806
- Iqcf1: enables, IPI with Iqcf1 PMID:25380116
- Iqcn: enables, IPI with Cdc42 PMID:37140151
- Iqgap1 (IQ motif containing GTPase activating protein 1): enables, IPI with UniProtKB:P03332 PMID:16628219; IPI with Cdc42 (has input Cdc42) PMID:18604197; IPI with Shc1 PMID:20075861; IPI with Ilk PMID:20951348; 5 more
- Iqgap3: enables, IPI with Cdc42 (has input Cdc42) PMID:18604197
- Iqschfp: enables, IPI with Sptbn4 PMID:27979964
- Iqsec3: enables, IPI with Magi2 PMID:21198641; IPI with Gphn PMID:27609886
- Iqub: enables, IPI with Gstm1 (has input Gstm1) PMID:19706271; IPI with Cep295nl (has input Cep295nl) PMID:19706271
- Irag1: enables, IPI with Prkg1 (occurs in smooth muscle cell; has input Prkg1) PMID:15483626; IPI with Itpr1 (occurs in smooth muscle cell; has input Itpr1) PMID:15483626
- Irag2: enables, IPI with Itpr3 PMID:20071408; IPI with Sun2, Sun1 PMID:29878215
- Irak1 (interleukin-1 receptor-associated kinase 1): enables, IPI with Myd88 PMID:10854325; IPI with Tollip PMID:10854325; IPI with Irak1bp1 (has input Irak1bp1) PMID:11096118; IPI with Peli2 PMID:12370331; 8 more
- Irak2: enables, IPI with Myd88 PMID:11544529
- Irak3: enables, IPI with Traf6 PMID:15102471; IPI with Traf6 PMID:23376919; IPI with Irak4 PMID:23376919; IPI with UniProtKB:Q9NWZ3 PMID:23376919; 1 more
- Irak4: enables, IPI with Myd88 PMID:16306937; IPI with Myd88 PMID:22011580; IPI with Irak3 PMID:23376919; IPI with Myd88 PMID:24529375
